HCL-V
Homo sapiens, Harmonizome dataset DISEASES Text-mining Gene-Disease Association Evidence Scores 2025

Set type: disease
Association: gene-disease associations from automated text-mining of biomedical literature
Measurement: association by text-mining

Genes (87):
ITGAE, IL3RA, CD22, ITGAX, ANXA1, LOC102723407, CD5, BRAF, CD200, ACP5, MME, CD19, MAP2K1, BTK, CCND3, U2AF1, CD79B, CCND1, SOX11, CD79A, SPN, CD72, CD180, CD38, PPIAP39,
TP53, KLF2, CD27, RGPD6, CD52, PAX5, NOTCH2, CREBBP, KDM6A, KIAA1755, RGPD5, MYD88, ARID1A, BCL6, MAPK15, LIMS3, BCR, OR8J1, IFNA1, LAIR1, DEDD2, IGLL5, MYF6, BCL2, CDKN1B,
ANXA8, CXCR4, IFNA16, IFNA21, IFNA10, IFNA14, IFNA7, IFNA8, IFNA6, IFNA5, IFNA13, IFNA4, GAS7, MYC, MACROH2A1, IFNA17, KMT2C, EEF2, MALT1, CD200R1, ABCA8, BCOR, BIRC3, DUSP5, IFNA2,
ANPEP, POU2F2, EZH2, CCND2, NOTCH1, DUSP2, LY9, SPEN, PLCG2, MAP2K2, CD2, TNFAIP3
